# EJM HAEMATOPOIETIC AND LYMPHOID TISSUE

Organism: Homo sapiens
Source: Enrichr library Cancer Cell Line Encyclopedia
Set type: genes highly expressed in a cancer cell line relative to other lines
Resource: https://portals.broadinstitute.org/ccle/home

Genes (301):
MARCHF10 ABCB9 ABCD2 ACP3 ADAM23 ADAM28 ADPRH ADTRP ALDH1L2 AMPD1 ANKDD1A ANKRD12 ANKRD36BP2 ARFGEF2 ARHGAP31 ARID5A ASB16-AS1 ATG2B ATP5IF1 ATP6V1G2 B4GALT3 BMP6 BMP8B C11orf71 C1QB
C2 CAMKK2 CARNMT1 CASP10 CCDC134 CCDC163 CCDC69 CCL4 CCND2 CCNE2 CCR1 CCR10 CD180 CD28 CD300A CD38 CD86 CECR3 CLEC7A CLIC2 CLINT1 CNDP2 CNOT4 CNR1 CNTNAP2
COPE CPEB4 CPNE5 CPSF2 CR1L CT83 CTAG2 CXCL13 CYP26A1 CYTIP CYTL1 DCC DENND2C DERL1 DGKE DMC1 DOK3 DTNA E2F2 EAF2 EDNRB EIF2AK3 ELL ENPP2 ENTPD1
ERC2 ERCC4 ERMN ERN1 FAM133A FAM227B FAM9B FBH1 FBXO10 FCRL5 FLJ31104 FRZB FSTL5 GARIN1A GAS2 GMPPB GPATCH11 GPR83 GPRC5D GREB1 GRK6 GUCY1A1 GUSBP11 GZMK H2AC16
H2AC17 H2AC8 H2BC10 H2BC6 H3C2 H4C8 HBD HEATR5B HIPK2 HIPK3 HLA-DOB HTR2C HVCN1 IFNAR1 IFNAR2 IGF1 IGHV2-5 IGKV4-1 IGLL3P IGLV1-40 IGLV2-14 IGLV3-19 IGLV4-3 IGLV5-45 IGLV6-57
IGSF11 IKZF3 IL12B IL16 IL5RA ILRUN IRF4 ITCH ITGA8 ITGB7 JAK3 JCHAIN JSRP1 KCNA3 KCND2 KCNN3 KLHL6 LAIR1 LAX1 LGALS14 LHX8 LIME1 LINC00173 LINC01816 LMAN2
LMBRD2 LMTK2 LOC100129935 LOC100130855 LOC100131607 LOC100287216 LOC100288432 LOC100505487 LOC100505490 LOC100506388 LOC100506414 LOC100506629 LOC100506762 LOC100506776 LOC100506797 LOC100506972 LOC100507006 LOC100507025 LOC100507360 LOC100507462 LOC100507605 LOC100652994 LOC284749 LOC285548 LOC339894
LOC400236 LOC401233 LOC401321 LOC646762 LOC647107 LOC730227 LRRC25 LRRN1 LRRTM4 MAFB MAGEC1 MAGEC2 MAN1A1 MAP3K14 MED12L MEI1 MINDY3 MIP MTCP1 MYDGF MZB1 NDNF NEB NGLY1 NLRP7
OGFOD2 ORAI2 P2RX7 PAEP PATL2 PBXIP1 PCDH11X PCDHGB5 PDIA4 PDK1 PDZRN4 PGPEP1 PIM2 PKHD1L1 PLA2G2D PLXNC1 PM20D1 PNOC POP5 POU2AF1 POU2F2 PPP1R16B PPP4R3A PRDM1 PRDM5
PREB PTP4A3 PTPN18 RAB36 RAP2B RAPGEF4 RASGRP1 RBM33 RGS1 RNASE6 RNF10 RNF148 RNGTT ROR2 RSPH4A SCNN1B SECISBP2L SEL1L SELENOT SELPLG SFMBT2 SFRP2 SH2B2 SH3TC1 SHISAL2A
SIGLEC7 SIGLEC9 SLAMF7 SLC13A4 SLC24A1 SLC25A20 SLC26A10P SLC61A1 SLC9A9 SLCO1B1 SLCO5A1 SNX29 SPAG5-AS1 SPCS2 SPRYD4 SSR1 SSX1 ST6GAL1 ST8SIA4 STAT1 STAT2 STX5 SYCP3 SYNE3 SYVN1
TAS1R1 TAS2R39 TENT5C THEMIS2 TMEM140 TMEM255A TMEM37 TNFRSF17 TOR3A TP53INP1 TPO TRAT1 TRAV22 TRIM69 TTN TXNDC11 UBE2J1 UBQLN1 UNC13C USP26 WHRN XRRA1 ZBP1 ZNF208 ZNF257
ZNF681
